Organism: Homo sapiens
Source: CellMarker 2.0
Tissue: Blood
Condition: normal

Marker genes (13):
- GZMK (granzyme K): experiment (PMID 32796814)
- CD52 (CD52 molecule): experiment (PMID 32351704)
- FGFBP2 (fibroblast growth factor binding protein 2): experiment (PMID 34973310)
- CD8A (CD8 subunit alpha): experiment (PMID 35027754)
- CD45RO: experiment (PMID 30885223, 35013369)
- CD3: experiment (PMID 30885223, 35013369, 35027754)
- CD3E (CD3 epsilon subunit of T-cell receptor complex): experiment (PMID 32796814)
- CXCR4 (C-X-C motif chemokine receptor 4): experiment (PMID 32796814)
- CD44 (CD44 molecule (IN blood group)): experiment (PMID 32796814)
- CD8B (CD8 subunit beta): experiment (PMID 32351704, 32796814)
- CD4 (CD4 molecule): experiment (PMID 32796814)
- CXCR3 (C-X-C motif chemokine receptor 3): experiment (PMID 32351704, 32796814)
- ITGA1 (integrin subunit alpha 1): experiment (PMID 32351704)

Cell type: Effector memory CD8+ T cell, Blood
Cell Ontology: CL:0000913
Papers: Expansion and activation of distinct central memory T lymphocyte subsets in complex regional pain syndrome. Journal of neuroinflammation 2019 (PMID 30885223) | Single-cell RNA sequencing reveals the heterogeneity of liver-resident immune cells in human. Cell discovery 2020 (PMID 32351704) | Adaptive immune responses to SARS-CoV-2 infection in severe versus mild individuals. Signal transduction and targeted therapy 2020 (PMID 32796814) | Transcriptomes of MPO-Deficient Patients with Generalized Pustular Psoriasis Reveals Expansion of CD4 + Cytotoxic T Cells and an Involvement of the Complement System. The Journal of investigative dermatology 2022 (PMID 34973310) | Prostate Cancer: Early Detection and Assessing Clinical Risk Using Deep Machine Learning of High Dimensional Peripheral Blood Flow Cytometric Phenotyping Data. Frontiers in immunology 2022 (PMID 34975879) | Specific immune status in Parkinson's disease at different ages of onset. NPJ Parkinson's disease 2022 (PMID 35013369) | T cell characteristics associated with toxicity to immune checkpoint blockade in patients with melanoma. Nature medicine 2022 (PMID 35027754)
